255 min post first-cleavage Ce
Caenorhabditis elegans, WormBase development annotations

The time period encompassing the 255th minute post first cleavage at 20 Centigrade with respect to Sulston's lineage tree.

Identifier: WBls:0000366
Parent terms: is a occurrent; is a C. elegans life stage occurring during gastrulation; part of gastrulating embryo Ce

Genes expressed at this stage: WBPaper00040986 (85):
- alr-1 (Homeobox ARX homolog alr-1)
- ama-1 (DNA-directed RNA polymerase II subunit RPB1)
- attf-4 (AT hook-containing protein attf-4)
- B0310.2 (C2H2-type domain-containing protein;Putative zinc finger protein B0310.2)
- C25D7.10 (TPT domain-containing protein)
- C50F7.5 (Basic proline-rich protein)
- cdc-5L (Cell division cycle 5-like protein)
- ceh-16 (Homeobox protein engrailed-like ceh-16)
- ceh-21 (Homeobox protein ceh-21)
- ceh-32 (Homeobox protein ceh-32)
- ceh-36 (Homeobox protein ceh-36)
- ceh-41 (Homeobox domain-containing protein)
- ceh-43 (Homeobox domain-containing protein;Homeobox protein ceh-43)
- ceh-6 (Homeobox protein ceh-6)
- cep-1 (Transcription factor cep-1)
- cnd-1 (Neurogenic differentiation factor 1)
- dhhc-10 (Palmitoyltransferase)
- die-1 (C2H2-type domain-containing protein)
- dpl-1 (Transcription factor dpl-1)
- dpy-31 (Zinc metalloproteinase dpy-31)
- dsl-1 (Delta-like protein dsl-1)
- eef-1A.1 (Elongation factor 1-alpha)
- egl-27 (Egg-laying defective protein 27;GATA-type domain-containing protein)
- egl-5 (Homeobox protein egl-5)
- elt-1 (GATA-type domain-containing protein;Transcription factor elt-1)
- elt-6 (Transcription factor elt-6)
- eor-1 (C2H2-type domain-containing protein;Zinc finger protein)
- F16B12.6 (DUF7747 domain-containing protein)
- F21D5.9 (C2H2-type domain-containing protein)
- fkh-4 (Forkhead box protein fkh-4)
- gadr-1 (pseudo)
- ges-1 (Gut esterase 1)
- glp-1 (glp-1/Notch intracellular domain)
- hlh-1 (Myoblast determination protein 1 homolog)
- hlh-16 (BHLH domain-containing protein)
- hlh-26 (Helix-loop-helix protein 26)
- hlh-3 (Helix-loop-helix protein 3)
- hnd-1 (Hand transcription factor 1)
- lin-11 (Protein lin-11)
- lin-26 (Transcription factor lin-26)
- lin-32 (Protein lin-32)
- lin-39 (Homeobox protein lin-39)
- lsy-27 (Zinc finger protein lsy-27)
- mab-5 (Homeobox protein mab-5)
- madf-10 (MADF domain-containing protein)
- mep-1 (MOG interacting and ectopic P-granules protein 1)
- mir-57 (ncRNA)
- mnm-2 (Zinc finger protein mnm-2)
- moe-3 (CCCH-type zinc finger protein moe-3)
- myrf-2 (Myelin regulatory factor homolog 2, N-terminal)
- nfyb-1 (Nuclear transcription factor Y subunit nfyb-1)
- nhr-171 (Nuclear receptor domain-containing protein)
- nhr-2 (Nuclear hormone receptor family member nhr-2)
- nhr-23 (Nuclear hormone receptor family member nhr-23)
- nhr-25 (Nuclear hormone receptor family member nhr-25)
- nhr-49 (NR LBD domain-containing protein;Nuclear hormone receptor family member nhr-49)
- nhr-67 (Nuclear hormone receptor family member nhr-67)
- nhr-68 (NR LBD domain-containing protein;Nuclear hormone receptor family member nhr-68)
- nhr-69 (Nuclear hormone receptor family member nhr-69)
- nhr-79 (Nuclear hormone receptor family member nhr-79;Nuclear receptor domain-containing protein)
- pal-1 (Homeobox protein pal-1)
- pax-3 (Paired box protein 3 homolog)
- pbrm-1 (Bromo domain-containing protein;HMG box domain-containing protein)
- pgp-3 (Multidrug resistance protein pgp-3)
- pha-4 (Defective pharyngeal development protein 4)
- pros-1 (Homeobox protein prospero homolog 1)
- R144.3 (C2H2-type domain-containing protein)
- rad-54.L2 (Helicase ARIP4;Helicase ATP-binding domain-containing protein)
- rbm-26 (C3H1-type domain-containing protein;RRM domain-containing protein)
- saeg-2 (Suppressor of activated egl-4 protein 2)
- sdz-28 (BTB domain-containing protein)
- sdz-38 (C2H2-type domain-containing protein)
- sma-9 (Transcription factor sma-9)
- sup-37 (C2H2-type domain-containing protein)
- swsn-7 (ARID domain-containing protein;SWI/SNF chromatin remodeling complex subunit swsn-7)
- T22C8.3 (C2H2-type domain-containing protein)
- tbx-11 (Putative T-box protein 11)
- tbx-35 (T-box transcription factor tbx-35)
- tbx-8 (T-box transcription factor tbx-8)
- tbx-9 (T-box transcription factor tbx-9)
- tlp-1 (Zinc finger protein tlp-1)
- tps-2 (Alpha,alpha-trehalose-phosphate synthase;Trehalose-6-phosphate phosphatase C-terminal domain-containing protein)
- unc-130 (Forkhead box protein unc-130)
- vab-7 (Homeobox protein vab-7)
- zip-8 (bZIP transcription factor 8)
